tyrosyl-tRNA aminoacylation
Pseudomonas aeruginosa PAO1, Gene Ontology annotations

The process of coupling tyrosine to tyrosyl-tRNA, catalyzed by tyrosyl-tRNA synthetase. The tyrosyl-tRNA synthetase is a class-I synthetase. The activated amino acid is transferred to the 2'-OH group of a tyrosine-accetping tRNA. The 2'-O-aminoacyl-tRNA will ultimately migrate to the 3' position via transesterification.

Identifier: GO:0006437
Parent terms: is a tRNA aminoacylation for protein translation
Aspect: biological process
Evidence codes: IBA biological aspect of ancestor; IEA electronic annotation

Genes annotated directly (2):
- tyrS1: involved in, IEA; IBA
- tyrS2: involved in, IEA; IBA
